Organism: Saccharomyces cerevisiae S288C
Source: Gene Ontology annotations
Aspect: biological process
Evidence codes: IMP mutant phenotype

Genes annotated directly (1):
- HPA3 (D-amino-acid N-acetyltransferase): involved in, IMP PMID:16362288; IMP PMID:23775086; IMP PMID:31478186

GO term: cellular detoxification of nitrogen compound
Any cellular process that reduces or removes the toxicity of nitrogenous compounds which are dangerous or toxic. This includes the aerobic conversion of toxic compounds to harmless substances.
Identifier: GO:0070458
Synonyms: cellular detoxification of nitrogenous compound
Parent terms: is a detoxification of nitrogen compound; is a cellular detoxification; part of cellular response to stress
